Gene set: TGF-beta receptor signaling in EMT (epithelial to mesenchymal transition)
Species: Homo sapiens
Database: Harmonizome dataset Reactome Pathways
Link: http://www.reactome.org/PathwayBrowser/#/R-HSA-2173791
Set type: pathway
Association: protein-pathway associations from curated pathways
Measurement: association by literature curation

Genes (16):
- UBA52 (ubiquitin A-52 residue ribosomal protein fusion product 1)
- FKBP1A (FKBP prolyl isomerase 1A)
- CGN (cingulin)
- TGFB1 (transforming growth factor beta 1)
- UBB (ubiquitin B)
- F11R (F11 receptor)
- RPS27A (ribosomal protein S27a)
- PARD3 (par-3 family cell polarity regulator)
- SMURF1 (SMAD specific E3 ubiquitin protein ligase 1)
- TGFBR2 (transforming growth factor beta receptor 2)
- UBC (ubiquitin C)
- PRKCZ (protein kinase C zeta)
- TGFBR1 (transforming growth factor beta receptor 1)
- ARHGEF18 (Rho/Rac guanine nucleotide exchange factor 18)
- RHOA (ras homolog family member A)
- PARD6A (par-6 family cell polarity regulator alpha)
